Organism: Homo sapiens
Source: ChIP-Atlas target genes
Method: ChIP-seq peaks within 1 kb of the transcription start site, averaged over public experiments; at most 1,000 genes are listed

Genes ranked by mean peak score (699):
ZBTB17 ZNF527 ITGB3BP EFCAB7 SLC35G5 DEFB124 OSBP APOBEC3B FAR1 ARL11 TMEM63B MRPL14 RPL6 PTPN11 LOXL3 DOK1 THOC2 LRP6 MRPL16 HDAC1 AKAP13 THOC5 PDCD6IP TMED10 MGST3
APMAP KIF2C EYA1 MRGPRX3 ACP5 PCYOX1L CYP26B1 MS4A12 SLC35G3 PGD EIF1AD BANF1 ISOC1 NXPH3 GOLGA6L7 BNIP3L MEGF8 MIER1 ERCC4 GCNT4 CLTC SF3A1 CCDC157 VPS35L RNF4
CAMK2N1 WNT11 TMEM97 HFE RDH11 UBE2O AANAT SHANK2 ELL2 ID4 TMED4 BBLN ZNF251 ALOX12 WDFY2 NPM2 NGDN PAPOLA ECHDC3 SMC1B RIBC2 KTI12 PPP1R3E ZNF114 CYREN
PASD1 ZNF502 PGK1 ZBED4 DDX41 ANKRD36B KLC2 HYAL1 HESX1 APPL1 RGL3 MVB12A BRD7 IL11RA SNCA PHF14 STK38 IRX4 SLC34A2 MCF2L2 GNG3 BSCL2 ARL5C PRPS2 MAD2L1
CPEB1 DGKH RGPD8 RGPD6 RGPD5 SLCO5A1 USP18 CYFIP1 LRRC75A RUFY2 ATXN7L1 P3H2 SH3BP4 YAP1 STOML1 PML TBC1D32 RELCH PIGN PACC1 RNF19B LDLRAD4 GLB1L SLC6A9 NME1-NME2
NME1 NSMCE4A RNF182 TNFSF11 PBX1 TMEM87A GANC ARHGEF3 CD1D MICU2 PHC3 NREP SNRPD1 AKAP10 TES GTPBP3 FOXP1 WRAP53 TP53 CACUL1 SLC71A1 LENG9 PCID2 CUL4A BLTP1
CMTM4 THAP1 TGIF1 HOXD12 MXRA5 LRRC49 LARP6 ANKRD36 SFMBT1 VGLL4 FGF16 SNX9 CALM2 FAM162B SPDL1 SGCZ UGGT2 COL23A1 MARVELD2 PLXND1 CFAP53 CCDC180 AMER2 RPS2 IL18R1
PRSS38 NSUN6 ARL5B INTS7 DTL RSPH3 OCA2 MLLT11 CDC42SE1 BNIP3 DHX37 FBXW4 SCN9A TLE1 PHIP VPS37C ZNF570 PRKACA PPP1R14A USP38 MUS81 IRX5 MANEAL GPHRA OAF
HPGD NAGK MGAT1 FAM219A DNAI1 TRRAP PLPP4 TTC21A GORASP1 MAP3K6 ZNF843 HOXD1 PWP1 ZNF260 RUNX1T1 PLXNA2 PIM3 PCDH12 TXNL4B DHX38 PIGW MYO19 LMO2 EIF1B MDFIC
SLC25A31 DRAM2 CEPT1 PDE4D AXIN2 ZNF189 MRPL50 LDHA SCO2 CYTH2 WNT3 KBTBD6 CDC20 NUDT19 LRRTM3 CACNG2 ZC3H11A PDXDC1 ITGB8 REST ZNF140 GPR39 OCLN CDV3 IMPDH1
TMEM231 IGFBPL1 NDUFAF3 DALRD3 IQCC NEIL2 ARK2C WDFY3 KCNG2 CD9 PXK TMSB4X TMED3 SETD5 RAD52 LRRC71 TRABD CFAP73 LOXHD1 TTLL7 LIMD1 FAM133B CTDSPL SLIT3 HIVEP3
STT3A SET RASSF10 SRXN1 MITF ZNRF3 PAX3 PARD6A ACD GRN SCNN1B NHSL2 SNX3 PAX6 ZBTB40 TAF7L FRMPD4 CDH13 SPACA1 REEP2 AP1M2 ANXA2R SUN1 ZNF839 KCND3
SMPDL3A WDR86 APBB2 MPZL3 RGP1 PUS7 GBA2 ZDHHC6 VTI1A SRSF2 MFSD11 HAT1 METTL13 KCNE3 EDN1 DOCK1 RAI14 KCTD8 KCTD2 ATP5PD ERCC3 GCNT1 TXNL4A TRMT10C RBFA
CUL4B FCSK APOL4 MRPL2 KLC4 RTN1 C22orf39 PRORP PPP2R3C TRABD2B KSR2 AHCY RUNDC3B CHMP7 LMO1 WNT3A AGO1 PUF60 ABCC9 TECR DNAJB1 STK26 RASEF YPEL1 GMDS
VPS16 PCED1A PTH2R NETO2 SLC25A15 BOLL BCOR LRRIQ3 FPGT-TNNI3K FPGT CRH B4GALNT2 LGALS8 CENPW NDUFB10 MYB PTPN13 IQUB GPRIN2 UBA5 ACAD11 LOXL4 ADRM1 OLIG1 CDH22
C3orf80 BMPR2 XKRX EXOC6B ACTN1 TMPPE GPR149 GLB1 JADE2 GPAT2 FAM174B CHRNE NCKIPSD SIM2 WDR12 MAP2K4 CATSPERE CARF UBE2Q2 IQSEC1 NEDD4L EMILIN2 MICAL3 CTAG1B CTAG1A
LAMP2 ERICH2 TK1 NRBP2 FOXN3 C16orf46 AGTPBP1 ATL2 ZNF653 PLSCR4 PCSK9 ZNF493 RNF44 MERTK MAN1A1 ETV7 DCTD SUPT3H ST8SIA6 IPCEF1 IP6K2 FGF9 ZNF250 TAMM41 PLEKHA1
PKDCC VRK1 CRLS1 CLU NID1 ART4 KCNH2 SPATA6 YKT6 SLC1A6 MARCHF5 FILIP1L CPEB3 BEGAIN ATP5MC2 ZBTB4 VMA21 POLR2A GAGE8 GAGE2E GAGE2D GAGE13 DTWD2 ZNF668 IDH1
KLHL34 TMCC1 SYNDIG1 SLC39A11 TMEM18 XXYLT1 SCLY MBD6 ADAM15 ZNF79 RPS27L LRRC8E HLA-C CRKL NHEJ1 MRPL1 KCNK3 MESD GPHRB GCGR SETD9 COPRS SLC25A38 NEURL1 VAMP4
CHMP4B NUTF2 CENPT TDRD10 SHE POU4F1 ERGIC1 EAPP SRPRB LRRC61 GRM3 BTBD8 ACTR3C RALBP1 ZBTB2 GOLGA3 BTG1 ZNF324B SNRNP25 POLR3K MRAS HGS ARL16 ABR NEUROD4
ASCL5 AFF2 SUZ12 NEUROG1 MARK3 TRIM58 IGDCC4 EFR3A SOWAHA OSTM1 NAE1 MLH1 EPM2AIP1 FMN2 PCGF6 LRCH3 IFFO2 ATP6V1F ZNF513 GFPT1 DOC2A ANP32E PPP1R36 STX16 EIF4EBP1
ZFP62 GSDME DUSP7 REEP3 PPP1R9B NNAT MEIKIN JMJD1C CACNA2D1 BLCAP FAM110A PNOC ZFAND2A MOB1B BTG3 ZNF621 SPTY2D1 LCMT2 MAPDA SCRT1 VPS26A AGPAT4 RAB17 FBXO41 NCAPD2
MRPL51 DUOX2 ZNF821 SPPL2C SUCLA2 HES1 CCDC71 TPM3 PLCH1 FZD2 TTLL1 TTC6 FOXA1 FAN1 C16orf95 STIL SMIM3 POLE3 C9orf43 ADAMTS16 SCN3B R3HDM1 LNX1 APBA1 HDAC7
CFAP161 ARHGAP39 TRIM47 PLAGL1 NIFK AEBP1 ETFRF1 DNAI7 CAMK2D YTHDC2 TBX21 SNAP29 PI4KA MOS MIDEAS ZAR1 PTPDC1 CNTN1 TMEM64 SPON2 LRGUK DACT1 TZMP1 GALK1 ADAMTSL4
TMEM169 SC5D PECR MYPOP JMY NEBL HLA-B VMAC NRIP1 NDUFA11 CNOT8 TRIM9 TRAF1 ASZ1 SLC5A3 SH2D3C MRPS6 KCNA6 SLC22A16 PXMP4 PIK3R1 HTATSF1 PVALB NEIL3 LRP2
EPHA6 YARS1 S100PBP PFN2 NEDD4 NHSL3 CAPN5 RPS6KA1 DEPDC7 AP3B1 TANC1 SPAG16 B3GALT4 PRICKLE1 NPY4R2 MAPRE2 GRAMD1B APLNR SMAP2 PRDM16 NT5E FAM76B CEP57 RNF135 ILDR1
HS3ST2 CFAP92 ZNF501 PDE4A PCMTD2 EPB41L1 WDR81 PTF1A PSMB4 MCC ACVR1C GRHL2 ZNF696 SAXO6 ODAD1 USP7 NET1 ITGA6 DGLUCY OXCT1 MIER2 GPBP1L1 TIMM10B MYO3A ARFIP2
ZNF333 TMEFF2 KAT8 AMZ2 SKI RTP4 UNK TMEM14A IGFL4 DUSP22 BAALC PEX11G ELP6 MIS18BP1 TBC1D30 LHFPL4 MPC1L FAT1 NFU1 COMMD10 VDAC3 ZNF25 CREB5 CHSY3

Factor: ZNF611 (zinc finger protein 611)
